flank
Homo sapiens, Harmonizome dataset GeneRIF Biological Term Annotations

Set type: biological term
Association: gene-biological term associations from literature-supported statements describing functions of genes
Measurement: association by literature curation

Genes (13):
ACSS2, CHGB, COL1A1, CTCF, EPHA1, HBB, HBG2, IL1R1, KCNE1, KCNQ1, PGR, PTPRS, RAG1
